microRNA set: mir-3535
Organism: Mus musculus
Source: miEAA, miRBase Family precursor

microRNAs (1):
- mmu-mir-3535
